Gene set: X-linked intellectual disability-limb spasticity-retinal dystrophy-diabetes insipidus syndrome ORPHA:423479
Species: Homo sapiens
Database: Enrichr library Orphanet Augmented 2021
Set type: genes associated with a disease
Resource: http://www.orphadata.org/

Genes (101):
- ATIC (5-aminoimidazole-4-carboxamide ribonucleotide formyltransferase/IMP cyclohydrolase)
- BYSL (bystin like)
- C1QBP (complement C1q binding protein)
- CCT2 (chaperonin containing TCP1 subunit 2)
- CCT3 (chaperonin containing TCP1 subunit 3)
- CCT4 (chaperonin containing TCP1 subunit 4)
- CCT5 (chaperonin containing TCP1 subunit 5)
- CCT6A (chaperonin containing TCP1 subunit 6A)
- CCT7 (chaperonin containing TCP1 subunit 7)
- CCT8 (chaperonin containing TCP1 subunit 8)
- CDC123 (cell division cycle 123)
- CDC23 (cell division cycle 23)
- CENPH (centromere protein H)
- CFAP20 (cilia and flagella associated protein 20)
- CHAC2 (ChaC glutathione specific gamma-glutamylcyclotransferase 2)
- CIAPIN1 (cytokine induced apoptosis inhibitor 1)
- COPS3 (COP9 signalosome subunit 3)
- CPSF3 (cleavage and polyadenylation specific factor 3)
- CSE1L (chromosome segregation 1 like)
- CSTF2 (cleavage stimulation factor subunit 2)
- CTPS1 (CTP synthase 1)
- DCTPP1 (dCTP pyrophosphatase 1)
- DCUN1D5 (defective in cullin neddylation 1 domain containing 5)
- DHX9 (DExH-box helicase 9)
- DRG1 (developmentally regulated GTP binding protein 1)
- EIF3I (eukaryotic translation initiation factor 3 subunit I)
- EIF5A (eukaryotic translation initiation factor 5A)
- ERAL1 (Era like 12S mitochondrial rRNA chaperone 1)
- ERH (ERH mRNA splicing and mitosis factor)
- FARSB (phenylalanyl-tRNA synthetase subunit beta)
- FBL (fibrillarin rRNA 2'-O-methyltransferase)
- FEN1 (flap structure-specific endonuclease 1)
- GARS1 (glycyl-tRNA synthetase 1)
- GLO1 (glyoxalase I)
- GMNN (geminin DNA replication inhibitor)
- GPN1 (GPN-loop GTPase 1)
- H2AZ1 (H2A.Z variant histone 1)
- HNRNPC (heterogeneous nuclear ribonucleoprotein C)
- ILF2 (interleukin enhancer binding factor 2)
- KARS1 (lysyl-tRNA synthetase 1)
- LAS1L (LAS1 like ribosome biogenesis factor)
- MIS18A (MIS18 kinetochore protein A)
- MRPL11 (mitochondrial ribosomal protein L11)
- MRPL37 (mitochondrial ribosomal protein L37)
- MRPL39 (mitochondrial ribosomal protein L39)
- MRPL45 (mitochondrial ribosomal protein L45)
- MRPL9 (mitochondrial ribosomal protein L9)
- MRPS27 (mitochondrial ribosomal protein S27)
- MRPS9 (mitochondrial ribosomal protein S9)
- NDC1 (NDC1 transmembrane nucleoporin)
- NIF3L1 (NGG1 interacting factor 3 like 1)
- NONO (non-POU domain containing octamer binding)
- NPM1 (nucleophosmin 1)
- NPM3 (nucleophosmin/nucleoplasmin 3)
- PA2G4 (proliferation-associated 2G4)
- PARP1 (poly(ADP-ribose) polymerase 1)
- PCNA (proliferating cell nuclear antigen)
- PDCD2L (programmed cell death 2 like)
- POLR1E (RNA polymerase I subunit E)
- POLR2C (RNA polymerase II subunit C)
- PPIH (peptidylprolyl isomerase H)
- PPIL1 (peptidylprolyl isomerase like 1)
- PPM1G (protein phosphatase, Mg2+/Mn2+ dependent 1G)
- PPP1R8 (protein phosphatase 1 regulatory subunit 8)
- PRIM1 (DNA primase subunit 1)
- PRMT5 (protein arginine methyltransferase 5)
- PRPS1 (phosphoribosyl pyrophosphate synthetase 1)
- PSMD10 (proteasome 26S subunit, non-ATPase 10)
- PWP1 (PWP1 homolog, endonuclein)
- RAN (RAN, member RAS oncogene family)
- RANBP1 (RAN binding protein 1)
- RPL4 (ribosomal protein L4)
- RRP1B (ribosomal RNA processing 1B)
- RRP9 (ribosomal RNA processing 9, U3 small nucleolar RNA binding protein)
- RTN4IP1 (reticulon 4 interacting protein 1)
- RUVBL1 (RuvB like AAA ATPase 1)
- SAAL1 (serum amyloid A like 1)
- SAE1 (SUMO1 activating enzyme subunit 1)
- SF3A3 (splicing factor 3a subunit 3)
- SHMT2 (serine hydroxymethyltransferase 2)
- SNRNP40 (small nuclear ribonucleoprotein U5 subunit 40)
- SNRPB (small nuclear ribonucleoprotein polypeptides B and B1)
- SNRPC (small nuclear ribonucleoprotein polypeptide C)
- SNRPD2 (small nuclear ribonucleoprotein D2 polypeptide)
- SSRP1 (structure specific recognition protein 1)
- STIP1 (stress induced phosphoprotein 1)
- STOML2 (stomatin like 2)
- STRAP (serine/threonine kinase receptor associated protein)
- TCP1 (t-complex 1)
- TIMM23 (translocase of inner mitochondrial membrane 23)
- TIMM8A (translocase of inner mitochondrial membrane 8A)
- TUBB (tubulin beta class I)
- TWNK (twinkle mtDNA helicase)
- UBE2T (ubiquitin conjugating enzyme E2 T)
- VBP1 (VHL binding protein 1)
- WDCP (WD repeat and coiled coil containing)
- WDR5 (WD repeat domain 5)
- WDR77 (WD repeat domain 77)
- WRAP53 (WD repeat containing antisense to TP53)
- XRCC6 (X-ray repair cross complementing 6)
- ZC3HC1 (zinc finger C3HC-type containing 1)
